Organism: Homo sapiens
Source: Enrichr library Rare Diseases AutoRIF ARCHS4 Predictions
Set type: genes associated with a disease
Resource: https://amp.pharm.mssm.edu/geneshot/

Genes (200):
ABCD1, ACP2, ACP5, ACSL1, ADGRE2, ADORA2A, AMPD3, AP5B1, APOBR, APOC1, AQP9, ARAP1, ARHGAP31, ARHGEF11, BCL3, C1QA, C1QC, C2, C3AR1, C5AR1, CAPG, CCR1, CCR5, CCRL2, CD14,
CD163, CD274, CD4, CD68, CEBPB, CHMP4B, CHST15, CMKLR1, CREG1, CSF1R, CTSA, CTSB, CTSD, CTSH, CTSL, CTSS, CTSZ, CXCL16, CXCL3, CYBB, CYP27A1, DHX58, DRAM1, EFHD2, EHBP1L1,
EHD1, ELF4, ELL, EMILIN2, ENG, FCER1G, FCGRT, FLVCR2, FOLR2, FOSL2, FPR3, FTH1, FTL, FUCA1, FURIN, G0S2, GAA, GBP2, GM2A, GNAI2, GNS, GPR84, GRAMD1A, GRINA, GRN,
HCK, HELZ2, HEXB, ICAM1, IER3, IFI30, IFNGR2, IGF2R, IL10RA, IL13RA1, IL1RN, INSIG1, IRAK2, ISY1-RAB43, ITGAX, LACTB, LAMP1, LAPTM5, LGALS9, LGMN, LHFPL2, LILRB1, LILRB2, LILRB3, LILRB4,
LILRB5, LITAF, LRP10, LYN, MAN2B1, MAP2K3, MAPKAPK2, METRNL, MGAT1, MMP19, MMP9, MOB3C, MSC, MVP, MYO9B, NAGLU, NCF2, NFKB1, NFKB2, NFKBIE, NINJ1, NOD2, NPC2, NPL, NR1H3,
NUCB1, OGFR, OSCAR, OSGIN1, PFKFB3, PIK3AP1, PIK3R5, PILRA, PIM3, PLAUR, PLEKHM2, PLEKHO2, PPIF, PPP1R18, PRKCD, PSAP, PTPN1, RAB20, RAB5C, RAB7B, RAPGEF1, RELB, RHOG, RIPK1, RNASE1,
RNF19B, RXRA, SBNO2, SDF4, SECTM1, SIGLEC1, SIGLEC9, SIRPA, SLAMF7, SLC15A3, SLC2A6, SLC43A2, SLC7A7, SOCS3, SOD2, SPHK1, SPI1, SPSB1, SQOR, SRC, STAB1, STK40, STX11, TBC1D2B, TCIRG1,
TFE3, THEMIS2, TICAM1, TLR2, TLR8, TMBIM1, TMEM127, TNFAIP2, TNFRSF14, TNFRSF1A, TNFRSF1B, TNIP1, TNS3, TOM1, TPP1, TRAF1, TRIM25, TRIP10, TYMP, TYROBP, UNC93B1, VASP, VSIG4, WDR81, ZC3H12A

Gene set: Non-alcoholic steatohepatitis (NASH)
